Organism: Homo sapiens
Source: LncTarD

Positively regulated targets (1):
- HOTAIR (HOX transcript antisense RNA): Breast cancer, transcriptional regulation, prognosis(-); PMID 28069441

Regulator (lncRNA or gene): RHOC (ras homolog family member C)
